Transcription factor: SIX3 (SIX homeobox 3)
Species: Homo sapiens
Database: ChEA3 tissue library, other lower GI
Content: genes co-expressed with the factor in samples of this tissue

Co-expressed genes (300):
GAPDHP37, RPL7P24, CCIN, RP11-25I15.1, XRCC6P4, GSG1L, CH17-12M21.1, RP11-30K9.1, AC015849.14, RP11-249L21.4, RP11-123C5.5, FABP5P3, RP11-293G6__B.8, RPL23AP71, UBE2DNL, AC011753.6, ABCD1P5, RP11-719N22.1, ALG1L3P, GVINP2, RP11-613F22.7, RPL5P33, ANKRD30A, RPS27P23, RP11-956J14.2,
CALHM3, UBBP4, ERP29P1, NPM1P24, RP4-566D2.1, RPL31P49, EIF4A1P6, RP11-1134I14.4, PSMB3P2, RBM46, OR7E102P, ZSCAN5B, IGKV1OR10-1, RP11-254G11.1, MFAP1P1, RP11-190C22.1, RP11-10G12.1, RP11-1042B17.2, CTD-2158P22.1, RPL23AP85, KRTAP24-1, RP11-361M4.1, TBC1D3P2, ZFRP1, AL356585.1,
AL356585.2, PRAMEF22, RP13-147D17.1, RP11-492M23.2, NACAP7, CTD-2576D5.3, BLZF2P, RP11-50D9.1, RPS4XP18, RP11-141C7.3, AC004556.1, TRAV38-2DV8, RP11-93L14.1, RPL15P1, RP11-157J24.1, RSL24D1P1, RPL15P2, RPL21P134, CTC-512J12.7, RP11-615I16.1, CDH22, RP11-24M17.3, RP11-63A23.2, PKMP3, RP11-219I21.1,
MPIG6B, SETP14, RP11-659G9.1, RP11-426K3.1, ASMT, RP11-14K2.1, RP11-100N21.1, RP5-988G15.1, RP11-479A21.1, AP000620.1, ATP5F1BP1, RPL35AP21, CCND3P1, RP11-626A5.2, OR7E39P, PHB1P3, RP11-97O12.3, RP11-781M16.1, RP11-212D19.5, PSMA2P1, RP11-630D6.1, TPT1P2, CTC-554D6.1, SULT1D1P, RP11-215D10.1,
RP11-457M11.6, CTC-260E6.12, ATP5MC2P3, AP000281.1, TOPORS, STARD6, RPL37AP8, RPL7P18, RP11-467I20.3, HOXC5, KRT8P17, PPIAP11, RPSAP15, RPL7P20, MS4A5, TRBV6-1, HSPE1P8, RPL37P3, RPL12P6, TUBBP1, RP11-371A22.1, PTP4A2P2, RP5-1057J7.1, TMED10P1, RP3-323B6.1,
MTND4P15, CD1A, SAMD7, HMGB1P48, PLPP4, HSPD1P1, RP4-631H13.5, RP11-259P6.3, GOLGA2P4, KNOP1P4, NUTF2P2, AP000361.2, BP-21201H5.1, RPL30P7, RHOT1P1, AC009120.8, RPL34P23, MTCO1P28, SLC5A5, DCAF4L2, PLA2G1B, LDHBP2, RP5-1041C10.3, RP11-25H11.1, RPL5P15,
NPIPB1P, RPS24P16, RPL21P131, RP11-436M15.1, RP3-391O22.3, RPL12P25, IFNA20P, RPL21P107, RP11-175B9.3, RP11-420H19.3, RP11-234N17.1, EIF4A1P1, RP3-393E18.1, RPL37P6, LGALS1, TNFSF12-TNFSF13, CST11, GRM1, RP11-1094M14.7, RP11-430L17.1, ALG3P1, ACTG1P12, RPL32P33, RPL7P44, RP11-342F17.1,
AC092641.2, RPS24P13, GLB1L2, PIWIL3, GAPDHP67, RPL9P18, RPL3P13, IGBP1P4, BRINP2, GJD2, FOXQ1, ENPP7P6, RP11-299L17.1, RP3-406A7.3, RPL4P4, TTC39C, RP11-345J13.1, CLEC4G, RPS6P21, AK3P3, RP9P, RP11-564A8.4, RPLP2P1, AB019441.29, RPL21P1,
RP11-829H16.2, RP11-65E22.2, ZNF322P1, RPL6P21, RPS3AP5, CHRAC1, PP2D1, RP11-277P12.6, SNHG28, RPL7AP11, RP11-296A16.1, RPL5P24, RPS10P28, RP11-20O24.1, RP11-771F20.1, AC009961.2, KLF14, RP11-112N19.1, SLC22A13, RPS26P31, AC087499.5, RPL5P23, TMEM200B, CTA-85E5.7, AC013404.1,
H3P44, LINGO2, RPL6P29, RP11-339A7.1, RBFOX1, STAC2, RPL23AP24, RP11-220D10.1, CTD-2207O23.10, CDADC1, RPL35AP3, RNF212B, GPHRA, PIGW, GAPDHP32, MAGOH2P, RPL23AP25, RP11-734J24.1, CTD-2090I13.3, LRRC34, MEIG1, ATP5F1AP2, RP11-51L5.5, PLCD3, USP27X,
MTCO1P1, TMEM151A, FAUP1, CERS3, GAPDHP27, BBS12, AC005477.1, ZNF746, HS3ST2, RPS2P7, RP11-98E6.1, GRIA3, PODNL1, ATP5F1AP3, PIGH, AC093106.6, POLR3F, RPSAP26, ERICH2, RPS7P3, RYBP, GAS2L1P2, H2AZP4, RPS18P9, C22orf31,
TDRD1, RPS8P10, LRRC39, CCDC85A, EIF1P3, RBBP5, AC104057.1, POLR3G, FBXO39, RP11-697E2.9, CTB-133G6.1, AC079753.4, RASSF9, FRG1DP, AC011380.8, RHOQP1, PPIAP29, MOV10L1, PCDHB7, RPS4XP17, ZNF90P3, NPR1, NPM1P41, KRT27, TXNDC9
